proctolin receptor binding
Drosophila melanogaster, Gene Ontology annotations

Binding to a proctolin receptor.

Identifier: GO:0071860
Parent terms: is a neuropeptide receptor binding
Aspect: molecular function
Evidence codes: IPI physical interaction

Genes annotated directly (1):
- Proc (Proctolin): enables, IPI with Proc-R PMID:12804582
